Left ventricular outflow tract obstruction
Homo sapiens, DisGeNET, all sources

UMLS: C0344917
Class: Congenital Abnormality

Score 0.3 or more (1):
NOTCH1

Score 0.1 to 0.3 (2):
GDF1, TAB2

Score below 0.1, mostly text-mined (10):
- CEACAM4 (CEA cell adhesion molecule 4)
- CRP (C-reactive protein)
- EDN1 (endothelin 1)
- ERBB4 (erb-b2 receptor tyrosine kinase 4)
- LMNA (lamin A/C)
- CEACAM6 (CEA cell adhesion molecule 6)
- NPPB (natriuretic peptide B)
- TNNI3 (troponin I3, cardiac type)
- VEGFA (vascular endothelial growth factor A)
- PRKAG2 (protein kinase AMP-activated non-catalytic subunit gamma 2)
